clathrin-coated vesicle membrane
Rattus norvegicus, Gene Ontology annotations

The lipid bilayer surrounding a clathrin-coated vesicle.

Identifier: GO:0030665
Parent terms: is a coated vesicle membrane; part of clathrin-coated vesicle
Child terms with annotated genes: trans-Golgi network transport vesicle membrane (20); clathrin vesicle coat (33); clathrin-coated endocytic vesicle membrane (16)
Aspect: cellular component
Evidence codes: IDA direct assay; IEA electronic annotation; ISO sequence orthology; ISS sequence or structural similarity

Genes annotated directly (4):
- Cemip (cell migration inducing hyaluronidase 1): located in, ISS; IEA; ISO
- Dab2 (DAB adaptor protein 2): located in, IDA PMID:19000037; IEA
- Dennd1a (DENN domain containing 1A): located in, ISO
- Vamp3 (vesicle-associated membrane protein 3): located in, IDA PMID:7573412

Genes annotated directly: located in, IEA (31):
- Atp6v1b2 (ATPase H+ transporting V1 subunit B2)
- Atp6v1a (ATPase H+ transporting V1 subunit A)
- Atp6v0c (ATPase H+ transporting V0 subunit C)
- Ap1g1 (adaptor related protein complex 1 subunit gamma 1)
- Ap1m2 (adaptor related protein complex 1 subunit mu 2)
- Ap3b1 (adaptor related protein complex 3 subunit beta 1)
- Atp6v1d (ATPase H+ transporting V1 subunit D)
- Necap1 (NECAP endocytosis associated 1)
- Arc (activity-regulated cytoskeleton-associated protein)
- Atp6ap1 (ATPase H+ transporting accessory protein 1)
- Hip1 (huntingtin interacting protein 1)
- Ap1m1 (adaptor related protein complex 1 subunit mu 1)
- Reep6 (receptor accessory protein 6)
- Syt11 (synaptotagmin 11)
- Ap1b1 (adaptor related protein complex 1 subunit beta 1)
- Atp6v1f (ATPase H+ transporting V1 subunit F)
- Atp6v0b (ATPase H+ transporting V0 subunit B)
- Dbnl (drebrin-like)
- Atp6v0d1 (ATPase H+ transporting V0 subunit D1)
- Atp6ap2 (ATPase H+ transporting accessory protein 2)
- Atp6v1h (ATPase H+ transporting V1 subunit H)
- Atp6v0a1 (ATPase H+ transporting V0 subunit a1)
- Atp6v1c1 (ATPase H+ transporting V1 subunit C1)
- Atp6v1e1 (ATPase H+ transporting V1 subunit E1)
- Ap3b2 (adaptor related protein complex 3 subunit beta 2)
- Adcy8 (adenylate cyclase 8)
- Hip1r (huntingtin interacting protein 1 related)
- Atp6v0e2 (ATPase, H+ transporting V0 subunit e2)
- Atp6ap1l (ATPase H+ transporting accessory protein 1 like)
- Vti1a (vesicle transport through interaction with t-SNAREs 1A)
- Necap2 (NECAP endocytosis associated 2)

Further genes annotated to more specific terms (31):
- Ap4b1 (adaptor related protein complex 4 subunit beta 1)
- Epn2 (epsin 2)
- Slc18a3 (solute carrier family 18 member A3)
- Tyrp1 (tyrosinase-related protein 1)
- Epn3 (epsin 3)
- Ap1s1 (adaptor related protein complex 1 subunit sigma 1)
- Clta (clathrin, light chain A)
- Aftph (aftiphilin)
- Mycbpap (Mycbp associated protein)
- Cltb (clathrin, light chain B)
- Clba1 (clathrin binding box of aftiphilin containing 1)
- AC105531.1
- Ap2a2 (adaptor related protein complex 2 subunit alpha 2)
- Ap1g2 (adaptor related protein complex 1 subunit gamma 2)
- Ston1 (stonin 1)
- Ap1s3 (adaptor related protein complex 1 subunit sigma 3)
- Ap2a1 (adaptor related protein complex 2 subunit alpha 1)
- Ap2b1 (adaptor related protein complex 2 subunit beta 1)
- Rassf9 (Ras association domain family member 9)
- Ap2m1 (adaptor related protein complex 2 subunit mu 1)
- Ap1s2 (adaptor related protein complex 1 subunit sigma 2)
- Cltc (clathrin heavy chain)
- Btbd8 (BTB domain containing 8)
- Tbc1d5 (TBC1 domain family, member 5)
- Synrg (synergin, gamma)
- Epn1 (Epsin 1)
- Nrgn (neurogranin)
- Eps15 (epidermal growth factor receptor pathway substrate 15)
- Sgip1 (SH3GL interacting endocytic adaptor 1)
- Ston2 (stonin 2)
- Ap2s1 (adaptor related protein complex 2 subunit sigma 1)
